GO term: muconate cycloisomerase activity
Species: Pseudomonas aeruginosa PAO1
Database: Gene Ontology annotations
Description: Catalysis of the reaction: 2,5-dihydro-5-oxofuran-2-acetate = cis,cis-hexadienedioate.
Identifier: GO:0018849
Parent terms: is a intramolecular lyase activity
Aspect: molecular function
Evidence codes: IEA electronic annotation

Genes annotated directly (1):
- catB (muconate cycloisomerase I): enables, IEA
